Organism: Homo sapiens
Source: Harmonizome dataset GTEx Tissue Gene Expression Profiles
Set type: tissue
Association: gene-tissue associations by differential expression of gene across tissues
Measurement: gene expression by RNA-seq

High expression (1440):
ANAPC1P1 EEF1A1P42 GLULP6 SNORD60 PMEL NUS1P2 OR2M2 LINC00621 OR10Z1 ATG10-AS1 OR4K15 OR10J1 VDAC1P4 OR4D2 BASP1P1 ZNF705CP MIR26A2 OR5A1 OR5H14 RPL17P41 FAM27E5 ULK4 KRT18P43 UBE2D3P3 EIF3LP1
RPL6P25 TMLHE-AS1 GSC2 OR13C3 HNRNPA1P60 RNA5SP282 PRR23B IFNK POTEA NHP2P2 OR10H4 USP12PY OR5AS1 OR4C15 OR1A1 OR4C13 OR52E6 RNA5SP477 OR4C7P HMGB3P18 OR10A5 OR2T4 TYW1 GPATCH11P1 PRPS1L1
MRPL3P1 SLC25A6P3 RPL5P15 RPL9P32 ZSWIM5P1 OR5AP2 RGPD2 OR11A1 PARP1P1 OR11H12 SP5 OR2F2 SAR1AP3 RPL8P2 H2BC19P SPATA31B1P PCMTD1P1 RAC1P3 FAF2P1 FOXN4 OR7D4 ARL2BPP3 TSPY8 POTEB2 OR4F17
EIF3FP1 MRPS16P1 MRPL30 CIR1P1 RPL39P26 PTMA TYW1B CYP2T3P OR5H15 SLC6A6P1 OR7A17 MEX3B OR4K2 PSMC1P8 CCNYL3 ATP6V0E1P1 GYG1P1 STX18 EIF1AX-AS1 NEPNP RFESDP1 TEX36 OR8J1 MIR645 RPL7P31
TBC1D3P5 ANP32BP1 HNRNPCL2 EI24P4 OR10C1 COLEC12 H2BC26 MIR1296 MAGEB6B MSX1 SNX19P2 OR5AN1 NRAD1 HIGD1AP6 RPS7P15 RPL36A LINC01839 OR5B3 HNRNPCL1 OR4C9P LCE3E ATP5PBP3 OR2M7 KRTAP13-3 TVP23CP2
OR4F7P COL27A1 ESRG MAGEA6 RNA5SP345 CT47A6 PTPRU OR51G1 TBCAP2 SMPDL3A OR4P4 CDC42P1 CACNA1G-AS1 YWHAZP7 PDCL3P3 GNG5P3 OR51M1 OR4A21P ADH5P2 PRAMEF6 ZNF280C PRAMEF17 RNA5SP474 RAC1P5 RGPD1
RPL5P6 OR4D8P ZNF143 OR4B1 MAPK6P4 OR7H1P PTCD2P1 TAS2R16 OR4L1 PRAMEF12 RPL17P20 ACTR3BP2 HES3 H2BC6 TRIM49 UBE2D3P2 POM121L12 OR51A7 OR5M3 PGAM1P6 SH3PXD2B LINC00905 NFE2L3P1 DDX18P5 OR52A5
OR5C1 CYP2T1P RPL19P21 SNORD5 CT47B1 OR5A2 MUC16 OR6Q1 CFL1P8 VN1R12P RPL5P22 OR8H1 CIBAR1P2 HMGB3P20 LCE3D NUP210P1 RPL5P29 IER5L XKR5 IPMKP1 RGPD4 OR1S2 CTNNB1 BTBD9-AS1 OR51S1
OR56A4 HERC6 LINC02903 OR2M5 MIR630 H2BC8 LCE3A HMGB1P5 MIR3618 PSG11 EVX2 OR5L1 OR6C3 PGDP1 MIR4269 MIR604 UBTFL7 OR5M8 TAF7L DEFB116 OR5D16 GUCY2F SPATA31A6 EPS15P1 NOG
IGHV3OR16-15 CDKL1 OR4M1 OR4D7P OR4S1 USP29 NCKAP5-IT1 RNA5SP25 PIP5K1P2 OR1L4 KRT18P68 GJA6P OR4X2 SLC25A15P4 OR6C76 ICE2P2 RPL5P17 PARP16 BCRP5 VN1R4 RNA5SP445 MAS1 RBX1 TAS2R39 SPANXN1
RANP5 CXCL10 SRP72P1 UBE2D2 IGHV3OR16-8 ELFN1 OR6K6 ICE2P1 SCARNA23 RPL13P6 PRAMEF2 OR5J2 LINC00906 CDH12P3 PDS5B NOP56P1 MMP11 KCNK18 DPYD-AS2 ANKRD37 RPL7AP3 ATP5MC1P7 OR7E1P ADRA2C OR8A1
SNORD72 NPCDR1 MASP1 OR2J1 COG5 SUMO2P1 CYCSP29 LRRC37BP1 OR9G1 CIAO2AP2 SOX7 ZMIZ1 STAG3L4 IGHV1OR16-1 OR12D2 OTUD6A MORF4L1P5 OR6Y1 ZNF177 OR1M1 MESTP3 OR3A4P SNORD8 OR2M3 OR52E2
OR5M4P OR4K5 MIR4273 OR5D13 OR51A2 OR7A15P SUMO2 SNORA36B LARGE-IT1 ZNF317P1 MRGPRX1 MIR563 OR5T3 IGLV3-32 HMGB1P13 MAGEB6 C20orf141 DDX39AP1 PPP1R26P2 PPIAP13 SLCO1B1 OSBPL5 OR4D10 OR8B3 H1-0
EEF1A1P1 LINC00200 NECAP1P1 GS1-600G8.3 PMCHL2 SOX5P1 GMFBP1 HMGN2P25 CAGE1 NRBP1 GNAQP1 SUMO2P8 SSX9P RPS3AP5 ALOX12 OR8G2P DAZAP2P1 OR4K1 ISCA1P2 SSX3 OR8G7P LDHAP3 TUBB8P4 ZNF355P OR5I1
MRGPRE MIPEPP1 SLC10A5P1 ALDH1A2 ASS1P7 MIR2277 LRFN5 DUTP1 HNRNPA1P10 MIR4677 RPS23P8 IFNA14 MFAP2 OR8K1 RNA5SP467 YRDCP2 SLC25A5P6 IER3IP1 RPL37AP8 ANKRD31 FDX1P1 CYP27C1 PTHLH FAM90A28P RPL30P4
COX7BP2 MRI1 NDUFB4P1 SETP8 OR4A15 RPL7P53 RPL36AP48 GAL3ST2 TRIM60 IER3 PGR PPP1R14BP5 RNA5SP124 ALG1L8P RPS4XP10 TOX4P1 TLE1P1 HNRNPA1P7 PTGES3 BRI3P1 BRAFP1 RPS3AP26 MIR593 KLK12 SNORD15A
SLC18A2 DNAJB13 ISY1 RNA5SP513 RPS3A FABP5P6 SERPINB3 TCF12 ACTR3BP4 MINAR2 ARLN HOXD13 STRA6 RPEP3 MOS OR2A12 OR51Q1 OR9I1 BIRC8 CTSV VTI1BP1 IQCF1 ZNF726 RBMX2P3 KLHL13
IQCB2P RPS3AP6 HIGD1AP18 MAP4K5 WNT16 OR1L1 MIR579 RPL36P19 RPS2P39 HSPD1P21 RPL38 EEF1A1P6 CNOT7P2 ASNSP5 FAM47A MIR219A1 BDP1P YWHAZP6 PGLYRP4 ZSWIM5P3 HERC2P4 OR6V1 OR51T1 OR5V1 OR5M9
NXT1P1 CXCL11 KRT18P58 RPA2P2 RPS11 OR10AC1 LINC00692 OR4K17 GPR101 MEIS1-AS3 CD83 PHACTR4 UBE3AP2 RPS24 OR8K3 RHEX ADRA2A RPL39P6 HMGN2P8 SERPINB4 OR5D18 PSG10P LYST-AS1 ADAMTSL5 RPTN
MIR3680-1 CTBP2P4 OR7E93P MIR7515 PSAT1P1 PTMAP2 SPAG11B OR5M1 CCER1 SERPINB11 OR52J3 TMPRSS11D OR2G3 CFAP141 OR5T1 MIR1181 IMMTP1 UBTFL8 MITF RBMX2 OR13C8 TRIM51G OR4F15 RNF17 PPP1R2P2
THSD4 SLCO1B3 VSTM2B CCL23 TAS1R2 H3-4 OR7G3 FAM47B PPP1R11P1 CEACAMP4 SCP2D1 OR10T2 MUC5B PA2G4P3 PRAMEF1 FGF10 MIR5192 RNU6-33P SLCO6A1 ATP5PBP6 RAD1 H3P38 EZH2P1 OR5L2 SUMO2P6
OR4C50P STX18-AS1 MROH9 ANKUB1 CACNA1G MTND1P36 REM1 PCMTD1P2 OR2Y1 SINHCAFP1 ESR1 TMEM181 TSEN2P1 GOLGA6L1 SETP14 GUSBP12 THRAP3P1 TSPY7P HNRNPABP1 IGKV1OR10-1 SLC2A13 FCF1P8 TRIM51CP KRT8P38 SFRP1
REXO1L1P RPL5P10 RPL23A CST2 SLC9B1P1 OR13F1 BPIFB1 JAZF1-AS1 OR7G2 TCHHL1 TGFB3 ABCF2P1 SNORD119 SNHG32 OR5AC2 KRTAP19-8 VMA22 WFDC6 OR13C9 KCNRG MSANTD2P1 EPPIN SNORD69 LINC00326 RNY5P8
OR8B12 HNRNPDLP2 TAX1BP3 MIR573 OR2B3 LPP-AS1 ACTBP11 FAU NTN3 NOBOX HMGN2P27 OR4S2 HMGB1P36 SPACA5B SERPINB12 TLK1P1 EDN2 H4C2 MRGPRG SCARNA3 CTSK ZFP36L1 TRIM51HP RPL31 OR13G1
OR10AG1 RPS27 PAMR1 RPL5 TEX55 RPL3P7 GRPEL2 NPM1 SNORD55 SLC25A1P3 OR6N2 LGALS14 EEF1A1 SPIN1 ACTBP14 SLC29A4P2 OR14J1 NPM1P48 VN1R32P SPINK7 PWWP2A GAPDHP73 SNRPD2P1 RBMXP1 GNPATP
RPL22 MICOS10 KPRP FBLN1 LINC01446 RPS3AP25 SPRR1B SPINK6 SNORA59A DYDC1 FABP5 RPS27AP3 XRCC6P4 RPL15 SMG1P1 RPS16 RPL24P4 CCT5P2 HNRNPA3P6 TLE1 OR7A10 OR11G2 MUC5AC PLK5 ADAM29
PBX1 PI16 EIF3E SNTN JAZF1 BTF3P11 TRIM51 RPL21P112 TULP3 RPL19 ADAMTS19-AS1 OR2A2 MBD3L1 OR52I2 RPS23 CHST6 PRAMEF10 UBL3 KHDRBS1 BEND3P2 UBE2HP1 TPST1 ZSWIM5P2 VN1R38P BCL7C
EIF2S3 TSKU PTMAP5 CDHR4 OR10G7 OR6K2 CROCCP1 DCAF8L1 MIR619 SP3 EEF1A1P5 FABP12 CCNJP1 ELOA3P ARL2BPP1 OR2D2 DUTP4 SCGB1D4 GAPDHP22 LSM3P3 VN1R11P OR13H1 RPS4XP2 POLR2KP1 MIR124-2HG
TRIOBP SSU72L1 C17orf58 HCG22 FNDC8 BOLL OR6C1 TSHZ1 HNRNPA1L3 PRLR CNFN IGKV1OR2-3 RNVU1-2 OR8D4 PXK F10 RSAD2 RPL35A NR1D1 SETP2 HERC2P5 PPIAP23 SPON2 KRTAP1-5 COX5AP2
HNRNPCP9 HOATZ EIF4B RPL34P27 TENT4B DDX39BP1 SMARCE1P4 ADRA1D CHCHD2P2 PSMD10P3 ZBTB8A RPL21P133 DNAJC21 OR2X1P HOXA13 OR4E2 SPRR1A TCP1P1 MATN1 OR8J3 H2BC5 RPL24 AKR1B1P1 OR7G1 LINC00624
SNORD33 RPS4X OR2A14 OR2T1 SNCAIP VN1R93P ABCA15P TNFSF9 ALPP PPIAP15 WDR82 TDRD12 MIR548I1 H2BC27P ATP5MGP2 MYO5BP3 KIAA1755 CIMIP1 BTG4 OR8B2 RPS13 LRRC3C RPS3AP53 HOXD12 AKAP19
FAM25A ATXN3L PRKACG C4orf17 PCNPP5 ST13P21 KRTAP19-4 RPL15P3 SNORD116-17 FABP5P7 SH3PXD2A ODAD1 RIPOR3 SPEM1 GJB2 SPRR3 CATSPERD TCEAL4P1 RNU6-83P EIF3H DNAJC8 MORF4L2P1 CLDN17 UBQLN4P1 RPS4XP21
PIGUP1 RBMX2P5 NPM1P41 SCGB2A1 HNF4GP1 PIGCP2 FZD10-AS1 NIFKP8 OR1N2 TMEM120B ZBTB12 OR2P1P OR5M10 DMAC2L ZNF474 FTH1P21 STOML3 RPL5P2 RPL9P16 UNC93B4 ZNRD2-DT IFNA16 IVL KRT6A CRCT1
RPS3AP49 ZNF733P KRT78 HMGB1P26 STK24 NEU2 H2BC10 OR2U2P TPRG1-AS2 PMEPA1 TMPRSS11E CCT7P1 HUS1B MIX23P5 DDAH2 CCDC70 TAF1L SPINK5 EIF4A1P8 CCDC33 SPEF2 OR8H2 MIR3940 PABPC1P2 RPS12P2
OR4D1 TGIF2LY RSPO1 SAG LDHAP1 ZCCHC13 EDNRA OR5T2 IGLVIVOR22-2 YWHAQ COL5A1 OR10H3 ZNF479 TRH PLPP3 PLA2G4D PCDHGA5 ADAMTS19 MTHFD2P6 AK3P2 OR51B6 OR11H5P HNRNPA3P10 DDX6 OR52R1
SRGAP3-AS2 ADAM3A PDHA2 CRNN FRG2C SERPINB7 CCDC17 MIR646 FLG XYLT1 C15orf32 KRTAP21-2 PRAMEF22 GJD4 OR5B17 PSMC1P11 LIPK GABRQ MIR3907 MIR4642 COL6A4P1 DEFB125 NFAT5 RCC2P6 IL15RA
MIR4519 RPL24P2 ABCD1P2 DBIP1 CXorf66 ARHGEF18 RPS27A WDR38 IL9RP4 C2orf78 OR4F6 SLCO1B7 ZNF969P NPM1P27 CFAP100 DIP2A-IT1 C11orf87 SERPINB13 REG1CP SNORA16B PAX2 FLJ45079 RBBP4 NPR2 PIWIL3
CLNS1AP1 HSFY1P1 OR4F4 MAGEA10 RAET1E OR4C3 HNRNPR NFATC4 OR10K1 DIO3 KRTAP12-3 LAPTM4A STARD13-IT1 KLK14 SCGB3A1 OR2M1P ZNF516 HOTTIP ERO1A DLX6-AS2 NPM1P38 HNRNPA1 NAP1L1P3 OR13D1 TMEM212
SMN1 BPIFC SNORA49 RPS8 ECM1 ANP32B SEPHS1P7 KRTAP6-2 RNA5SP385 RPS25 OR4C46 RUVBL1-AS1 ALOX12B TEX26 PAPPA2 OR2J2 TGM6 RPL12P4 OR4F14P KRT8P8 PRPF38AP1 VSIG10L ACTL9 RPL5P4 H2AC8
PIWIL1 TEKT4 CRISPLD2 LINC00901 SIAH2-AS1 OR8K5 KRT1 KRTDAP KRT10 KRTAP10-9 SPATA31A7 MUC22 OR10A2 CSTA TSGA13 GOLGA2 KRTAP10-1 CUBNP2 GDF7 KRT6C DDX6P1 TRHDE TSBP1 CFAP157 ASIC2
ARL5AP2 RNA5SP321 CPXM1 OR8I2 OR5K3 UBA6 TICAM2 LZIC MUC6 SLC25A5P7 RPL17P33 KRT34 AKNAD1 TOP1MT UPK1A OR7E122P SDR9C7 MMP2 KRT8P44 MAGEA7P STT3A MSTN VWA3A ENSAP1 LINC01216
TBL1XR1-AS1 PLK2 ARNT MAGEB10 OR4K14 MRPL48P1 MTND5P15 OR56A3 OR9Q1 NPVF UPK1A-AS1 DDX18P6 RNA5SP247 PRAMEF11 VWA3B RPS17P5 NUS1P4 CASP14 ABRAXAS1 SBSN QRSL1P3 DNAH3 COL24A1 LRRC71 MIR181C
NXNL2 RPL37 AKAP14 RNA5SP464 NOP53 RNA5SP47 KRTAP10-11 LINC00687 KRTAP5-4 OR2AG2 ISG15 H2BC18 LAMC3 GATC OR2T34 IGHV3OR16-9 ZNF704 IGHV3OR16-6 RPL32 NF1P2 LINC00960 SACK1A-AS1 OR2R1P TPRG1 FBL
OR2T2 SIAH2 DEFB128 AIFM1P1 MIR5194 RNA5SP197 SLPI RPL21P120 CFAP73 OR2H4P SUPT20HL1 SOX5 FGD1 PRDX2P1 CHRD TEKT1 TAAR5 OR1A2 OR7A11P ALDH16A1 GNAI2P2 KARS1P2 LRRC4B DSC2 DSG1
S1PR3 NAA16 VTRNA1-1 OSR2 COL5A1-AS1 KRTAP26-1 SERPINA13P TTC29 FGF7 ZNF705G JAG1 TEX101 HAP1 COP1P1 RPS4XP11 OR5AR1 AMZ1 MIR597 MTCO3P2 LCN10 OR11H13P MOCS1P1 GJB6 ZMYND10-AS1 GYG1P2
KCNK6 DNAAF6 RNA5SP195 MMP17 HMGA1P3 FOXJ1 SYT15 PAM RPL13P OSBPL9P3 H2BC11 USP17L22 ZNF877P OR2V2 APOOP5 H2AC25 COL21A1 SPRR2A CD276 ST13P20 TMEM215 KRT6B FRMD8P1 EDN3 TRIM42
RPL29P11 OR4K13 TAS2R30 KRTAP19-1 OR51V1 DNAI2 H3-5 AFG2A ARF1P2 ZFHX3 LINC02912 ARF4P2 OR1B1 CA5BP1 UBL5P2 OR51B3P EEF1A1P13 KLK10 COG3 MAGEB16 TGM2 OR11L1 QRSL1P1 RHCG RPL30
PRSS27 PPP1R2P6 GPX1P2 ALMS1-IT1 SCARB2 SIAH3 OR8D2 GPR22 OR2Z1 NUS1P3 GMPS DUX4L16 ANKRD16 EEF1A1P19 SCGB1D2 OR10J5 GJA8 MAP3K19 MMP14 KLK13 MIR658 HSPD1P5 SNX29P1 KLK6 SFRP4
EIF4BP6 PHB1P11 C1orf185 RPS2P44 S1PR2 OR2T33 LRRC46 MIR762 OR1J1 LINC00458 PNMA6B GLI1 LSM2 MIR3666 CFAP107 FAM24A EEF1A1P33 CNGA2 H2AB1 RPS7P5 KLF7P1 H2AB2 RPL21P111 CYSRT1 LHX1
CREG2 RPL36AP51 LRP5L TMEM248 GUCY1A2 ISLR UBE2E1 TMEM190 RPL4P5 RPL7P48 SLC5A8 MUC21 PCCA-AS1 FCF1P6 SEMA3C SLC37A3 ABCB5 DMKN IL36A TMED10 CSE1L TMEM255A RPL8 REV3L SHISA6
GUSBP2 IGFBP5 SDHDP6 RPL34 OR6F1 TTC39DP SERPINA12 CYP2A7 ZNF185 CTAGE16P TMT1AP1 OR8U3 ABTB2 FZD10 RNA5SP129 PRSS46P OR4X1 UBTD2 LCE4A SNORD12 CSH1 KDM6A OR2G2 CTCF PGLYRP3
RANP3 ITGA11 IRF4 SPPL3 H4C16 ADGB LY6G6C IGLV3-17 ZNF812P KREMEN2 LDLRAD1 CPZ LINC00933 PAICSP6 HMGB3P31 FMO6P CCDC97 ZFYVE16 SACK1A RNA5SP18 RPS7P8 FRMD6-AS2 SPANXN5 VSIG8 RNA5SP309
PAEP CFAP45 GRXCR1 MIR548O NEDD8 MIR499A GASK1A APOBEC4 UNC93B3 RPS4XP8 SLC5A5 RHOB LGI4 FOXD4L4 COL1A1 DNAH12 SPTLC1P5 PNLIP KCNIP1 FOXL2NB DLX6 ANKRD66 SPATA31D1 TRPM1 TXNDC16
MATN1-AS1 PRICKLE2-AS3 IGKV2OR22-3 ABCA12 RPS3 TRAF6P1 RPL23 NBPF17P MIR937 TBC1D10A KCTD11 CBX1 KRT18P47 CAMLG GOLGA6L7 CDSN TMEM260 RNF222 NT5E OR52B2 DIAPH3-AS2 GAST FOXB1 PHF13 SNORD32A
DSG3 OR4C2P RPL3P8 RPS2P1 TMEM64 DNAH10 A2ML1 PPP2R5D AMY1B PCDHGC3 SYCE1L STARD13-AS FANK1-AS1 KRT16 RAB5B MIR644A CRIPTOP2 PORCN RPS24P14 PRB4 IGFBP6 RPL17 NACA OR7E162P DCDC2B
SHISAL1 RPS7P1 CTAGE6 HNRNPA1P55 RPL11P5 RPL29 SCGB2A2 RPL35P1 TWIST2 ODF4 DYDC2 ZNF280D RPL13A NCCRP1 RPL7P56 RPL7 KNOP1P2 KHSRP MIR1289-1 CATSPERZ SLC71A3P CACNA2D3-AS1 TPGS1 C12orf57 OR10R2
OR14C36 FAM216B ART5 RPS21 RPS15A MESTP4 CFAP77 IFITM9P PCDHB7 LNPK MIR3960 HMGN2P7 NDUFB1P2 SUSD5 LINC00345 SNORD46 PDE6C RSL24D1 TPRA1 KLK4 SMARCE1P1 KRT13 WDR70 CRABP2 ST13P12
ECEL1P2 H2AC9P KLHL8 ITGB1BP1 RPL26 KRT16P5 NYNRIN SPRR2C CT45A1 FXYD7 ADAM33 EPO RNA5SP74 LINC00452 IMMP2L

Low expression (717):
LINC00973, MT2P1, RPL31P49, RPL30P11, SNX18P8, BCAR4, SNORA24, USP12-AS1, RPL13AP6, H2AZP4, KRTAP10-3, ISCA1P4, HMGN1P30, MPC1L, MTND5P2, RNA5SP494, MIR3944, ZNF776, SARS2, DEFA6, OPALIN, GGTLC2, YTHDF1P1, E2F3-IT1, SMARCE1P2,
RPL21P122, ADAM3B, FAM8A6P, LINC00159, OR2A5, SCARNA7, PPP1R2C, FAM32BP, PYCARD-AS1, UTF1, EIF4E1B, LINC-ROR, IGLV3-12, MIR194-2, FGF12-AS2, LINC02584, ELOVL2-AS1, LINC02869, HMX3, DEFA1B, DYNLT3P2, MIMS3P, SNORA27, MYO5BP2, SNX5P1,
SRY, MTNR1A, TMEM244, LRRC30, MYL1, PRAMENP, OGFOD1P1, SNTG1, SNORA12, OBP2B, CICP7, RPL7P51, TCL1A, API5P2, TBC1D3P1-DHX40P1, CKM, EGR4, EIF1AY, SFTPB, SNORD3B-2, MYH2, OLIG2, SLC25A38P1, TATDN2P3, TBL1Y,
MIR25, LINC00544, DPRX, MYH6, CAMK2N2, MIR7-3HG, CACNA1S, TG, SNORA75, ACTA1, FAM27C, PDYN, SCGB2B3P, RPS4Y1, SNORA80B, GAPDHP40, SPINK4, SNORD67, SMIM18, PSAPL1, IPO7P1, BTNL3, MYLK2, FCER2, COX7CP1,
SYS1-DBNDD2, GABRA1, KRTAP3-1, PRTN3, RGS16, MTND5P11, PPP3R2, H2AC3P, RNASE8, VPS26BP1, RPL21P8, VPS25P1, KRTAP4-7, RPL6P8, OR1E2, MICF, RPL6P12, MIR4688, DEFB122, RPL9P3, SCARNA1, KRTAP4-8, C4orf51, SDCBPP1, RPL4P2,
RN7SKP9, LINC00534, SNORD116-23, HNRNPA1P67, RNA5SP160, LATS2-AS1, LINC00283, RPL21P121, RPL31P57, SYNJ2-IT1, C8orf44-SGK3, SNORD45C, TSPAN9-IT1, LINC00642, SNRPEP9, LDHBP1, RPL21P2, SIGLEC18P, KCNJ6-AS1, DDX11L8, CICP10, OR52N1, DDX11L1, NKX2-2, IFNB1,
RHOXF2, LYPD8, MIR877, PAGE5, ATP6V1G1P4, SNORD91B, ADIG, CHIAP3, MIR5188, DPRXP5, DISP2, FABP7P2, SNORD20, SNORD11, LINC00951, NPM1P49, SPTLC1P4, CSN1S1, HMGB1P23, MTAPP1, TTTY10, DOCK9-AS1, DLGAP1-AS3, RFPL4B, KLRF2,
ANOS2P, PP13004, CACNA1C-IT3, OR6M1, INSM1, RNVU1-15, SLC7A13, MC3R, NIPA2P1, NPM1P52, CECR3, MTND3P5, TLR12P, KRTAP16-1, SHOX, NDUFAF4P2, SNORA81, RPS29P12, KCNK16, SNORA63, MIR1587, SNX18P24, LINC00305, WFDC11, CEACAMP1,
SEZ6, MYOM2, MIR124-1HG, ERICH6B, RPS2P45, NCR2, OR51D1, KPLCE, CPLX2, ATP5MGL, FGF12-AS3, LINC00656, MUCL1, MYF6, XIRP1, KIF1A, SNORD3D, DDX3Y, RPH3A, NRSN1, TPO, MYBPC3, TXLNGY, IGHV4-80, HPCAL4,
TCP10L3, HAUS1P1, HNRNPA1P45, SCARNA20, SPACA5, VDAC1P6, MYL2, RPS4XP1, RNF212B, FAM47E, RNU6-36P, PKMP5, MAGI1-AS1, GSTO3P, TIMM9P1, SLC17A6, NOXO1, IFNWP9, RNA5SP152, PIK3R2, GFRAL, GUSBP8, ATP5MC1P1, HLA-DPA3, OSTCP5,
TOMM22P5, SSX1, MIR4653, RNU6ATAC, RPL29P7, ELOA3DP, GSTP1P1, RPS14P4, RNU5D-1, RPL36AP41, DBIP2, RNA5SP237, MIR4644, H3C9P, NPM1P33, MIR4761, KRTAP4-6, VTRNA1-3, ATG10-IT1, CYCSP2, MIR4723, LINC00320, OR7E26P, CSN3, OR4F21,
RPS5P3, HMGN2P20, TPST2P1, ATP6V0E1P2, MIR4754, MIR3191, S100G, RPL31P20, MIR1908, RPS23P10, FTH1P27, RPS29P22, TMPOP1, PSMC1P4, DNAJC19P6, NAV2-IT1, MIR3176, RPL23AP4, MIR33B, SNORD77, TECRP2, LCE6A, SNORD58B, TEX47, RNU2-5P,
RPL17P22, UQCRHP1, SHISAL2B, MIR3186, KHSRPP1, RPL7AP8, PIGFP2, WASF3-AS1, LRRC10, SIGLEC20P, GLYATL1P1, SPANXN3, ANKRD33B-AS1, MIR1302-5, DNM1P28, HMGN2P31, BCRP2, SNX19P1, GNRHR2P1, NKX2-2-AS1, HSP90AA6P, FAM138C, LINC00929, H1-8, PTCSC3,
CDKN2A-AS1, DAPK1-IT1, RN7SKP1, OTX2-AS1, ACE3P, LCE2B, LONRF2P2, DPPA3P2, CRH, BECN2, MYZAP, NPHS2, PLCH1-AS1, TRPC7-AS1, CGB2, GAPDHP37, LINC00927, SNORA2C, LOC100419842, FFAR3, HSPB1P2, GLYATL1P4, KRT8P30, DEFA3, ANHX,
LINC00557, MMP8, MTRNR2L1, RAX, CYP46A4P, MPO, OR52E4, OPRD1, HSPA8P1, KRTAP29-1, NOVA1-DT, AFP, ANKRD30BP2, MIR4709, CACNG3, RPS26P47, GYG2P1, MTND5P26, SLC5A11, CCDC196, LINC00867, MYPN, MIR142, RPSAP8, LINC00293,
BARHL1, PFN1P11, KRTAP9-9, RPS3AP44, SCARNA22, HSPA6, ZSCAN10, TTTY14, SLC12A5, IGHVII-78-1, KBTBD8, KCNQ1DN, SNORA64, RPS4XP7, PNLDC1, STK4-DT, KLF3P1, MUC7, LINC02909, CPNE4, PPBP, CACNG7, CENPBD1P, OIT3, RPS4XP3,
DCD, BPIFB3, TOPAZ1, RPL35AP26, MIR4786, NAP1L4P3, TMSB4XP3, RPL27P12, RNY4P25, RN7SL5P, RPL15P20, EIF3KP2, HIGD1AP8, TPM3P8, KRT18P6, FSHB, OR7E55P, RPL17P40, LINC00278, OR6B1, MIR608, FAM106DP, KRTAP4-5, FOXL3-OT1, SNORD116-8,
AHCYP7, TUBBP6, MIR4775, SNORD116-26, FAM177A1P1, HMGN2P38, RNA5SP289, RPS6P20, BANF1P4, ALDOAP1, MIR661, DUSP21, KRT19P4, MIR3620, MIR1236, MRPS6P2, OR4F2P, RPL7AP71, MIR5093, RN7SL3, GNG13, H4C6, RNY4P6, RPSAP55, KRTAP12-1,
RPS12P23, TRGJP, TAB3P1, OR6J1, TRBV21-1, GRM7-AS1, MIR192, LINC02874, TREML5P, FDPSP8, LINC01551, POM121L8P, KRT8P19, MIR656, FAM90A10, LINC00616, RPS17P13, CROCCP5, RNA5SP424, HMGB3P3, TXNDC8, TRGVB, DLGAP1-AS4, CXCR5, FAM224B,
SETP4, OR10D4P, CLCP1, MIR519A2, NPM1P23, PCGF7P, IGKV3OR2-268, DYNLT3P1, NAT16, TRBV6-9, SYT13, MACROD2-IT1, SLC9B1P3, UROS, TRBV7-1, PDZK1P1, PCDH8P1, GRB14, FAM230A, LINC02906, MTND4P11, KRT18P38, LOXHD1, RFPL4AL1, SUB1P2,
CD209, AHCYP5, TMEM151A, CTSLP6, C2orf80, SLC16A1P1, CYP4F62P, ZNF587, OR52A1, MIR1184-1, IGLCOR22-1, HNRNPA1P20, NPAP1P6, HNRNPA1P3, ARSDP1, RNU11, GAPDHP71, COX6A2, G0S2, OLIG3, SFTA3, SCP2D1-AS1, DAO, LINC02899, KDM5D,
DNAJA1P3, CSRP3, GAPDHP65, NEUROD2, COL4A3, MTND2P28, KRT8P46, IGHV3-79, ATP5F1AP1, FBXO47, DEFB132, MIR9-1HG, HIGD1AP1, SLC1A6, RN7SK, SLC2A6, SUCLA2P1, GABBR2, TAS2R2, MT1P1, NRG1-IT1, KRT8P29, GSTA7P, OR7E85P, KRT18P48,
MYH1, TECRL, CEACAMP10, CTAG2, CLEC4G, RPL3L, COX6CP2, PGBP, IGHV5-78, SPMIP11, GRAMD1B, MS4A3, PTP4A1P3, SUB1P4, PRORP, MIR320C1, HMGB3P21, RNA5SP245, NPAP1P2, CDY4P, MIR130B, MIR1255A, ZFY-AS1, BANF1P5, AMMECR1-IT1,
RPL3P10, HMGB3P6, RNA5SP379, ZKSCAN8P2, NALF1-IT1, LY6G6F, ATP1B3P1, ZFP64P1, HINT1P1, SNORD4B, SNORD36A, FAM224A, ZNF839P1, NDUFA5P4, SNORD11B, RPL31P7, MCCD1, NAP1L1P2, TUBBP2, SNORD45B, USP12PX, RNA5SP44, DUXAP5, H4C13, CHCHD4P4,
RPS26P2, ZNF885P, HMGA1P1, LINC00314, ATP5MFP1, RNU6-82P, MIR576, CELF2-AS2, MTCO2P1, ARHGAP22-IT1, ABCB10P4, OR7E15P, MIR3657, SLC25A5P3, RPL26P20, IGLV3-13, PRG3, SLC25A51P3, ZBED1P1, NOS2P2, FXYD6P1, NPM1P11, HMGN1P17, PSMD12P1, IGHV3-75,
KRT8P1, HMGN1P10, LDHBP2, FAM220BP, USP17L14P, PTCD2P2, ARF4P4, CDRT15L2, RNU5F-4P, TERF1P3, OR5H3P, TMA16P2, OR56A1, RNASEH2CP1, KRT18P1, OR5H2, LIPT1P1, SUMO1P2, MTND5P16, APOC2, ADAM6, RESP18, TRBV7-7, HNRNPA1P43, DEFA5,
MRPS31P5, LZTS1-AS1, LINC00445, SLC25A3P1, MIR140, CSF2RBP1, GAPDHP69, AK4P6, DSCR10, MRPS18CP4, SMR3B, CXADRP3, NIFKP1, PTH, LINC00862, SNORA58, LINC00470, IYD, SPANXC, MIR1272, NANOGP6, OR14A16, OPN1MW2, ZIC2, MED6P1,
SMR3A, OR52L2P, ASAH2B, TRIM36-IT1, ALDH7A1P2, MIR378H, RPL12P41, SLC9B1P2, SDSL, NKX2-1, MYH7, OR5AK2, LINC00886, RD3L, KRT18P8, SLC4A10, CLEC4GP1, BHLHE23, SALL1P1, SNORA18, SPMIP7, LINC00029, MTUS2-AS2, FSTL5, LIG4,
MIR589, OR4Q3, COX20P2, COL4A4, MED28P8, RN7SL2, MIR381HG, TXNL4A, NT5CP1, KRTAP10-13P, CLPSL2, SLN, TNFSF18, PCCB, DSCAM-AS1, CAMKV, ADRB1

Gene set: cervix uteri
